retinal cell programmed cell death
Mus musculus, Gene Ontology annotations

Programmed cell death that occurs in the developing retina.

Identifier: GO:0046666
Synonyms: programmed cell death, retina cells; programmed cell death, retinal cells; retina cell programmed cell death; retina programmed cell death; retinal programmed cell death
Parent terms: is a programmed cell death involved in cell development; part of eye morphogenesis
Aspect: biological process
Evidence codes: IMP mutant phenotype

Genes annotated directly (3):
- Bax (BCL2-associated X protein): acts upstream of or within, IMP (occurs in optic cup) PMID:14517994; IMP (occurs in retina) PMID:14517994
- Fasl (Fas ligand): acts upstream of or within, IMP (occurs in optic cup) PMID:14517994; IMP (occurs in retina) PMID:14517994
- Slc4a7 (solute carrier family 4, sodium bicarbonate cotransporter, member 7): acts upstream of or within, IMP PMID:12808454
